Organism: Homo sapiens
Source: Human Phenotype Ontology gene annotations

Genes with this phenotype in their diseases (23):
- ACAN (aggrecan): Spondyloepimetaphyseal dysplasia, aggrecan type (ORPHA:171866, very frequent); spondyloepimetaphyseal dysplasia, aggrecan type (OMIM:612813, 3/3)
- ACP5 (acid phosphatase 5, tartrate resistant): Spondyloenchondrodysplasia with immune dysregulation (OMIM:607944, 2/4)
- CHST3 (carbohydrate sulfotransferase 3): CHST3-related skeletal dysplasia (ORPHA:263463, very frequent); spondyloepiphyseal dysplasia with congenital joint dislocations (OMIM:143095)
- CILK1 (ciliogenesis associated kinase 1): endocrine-cerebro-osteodysplasia syndrome (OMIM:612651, 1/6)
- COL13A1 (collagen type XIII alpha 1 chain): congenital myasthenic syndrome 19 (OMIM:616720, 1/3)
- COL2A1 (collagen type II alpha 1 chain): spondyloperipheral dysplasia (OMIM:271700); Spondyloepiphyseal dysplasia congenita (ORPHA:94068, occasional); achondrogenesis type II (OMIM:200610); 1 more
- DYM (dymeclin): Dyggve-Melchior-Clausen disease (OMIM:223800); Smith-McCort dysplasia 1 (OMIM:607326, 1/1)
- EIF2AK3 (eukaryotic translation initiation factor 2 alpha kinase 3): Wolcott-Rallison syndrome (OMIM:226980)
- FUCA1 (alpha-L-fucosidase 1): fucosidosis (OMIM:230000)
- HRAS (HRas proto-oncogene, GTPase): Costello syndrome (OMIM:218040)
- KDELR2 (KDEL endoplasmic reticulum protein retention receptor 2): osteogenesis imperfecta, type 21 (OMIM:619131, 2/6)
- LBR (lamin B receptor): Greenberg dysplasia (OMIM:215140, 2/2)
- LRP5 (LDL receptor related protein 5): osteoporosis-pseudoglioma syndrome (OMIM:259770)
- MYH3 (myosin heavy chain 3): contractures, pterygia, and spondylocarpotarsal fusion syndrome 1A (OMIM:178110, very rare)
- P3H1 (prolyl 3-hydroxylase 1): osteogenesis imperfecta type 8 (OMIM:610915, 1/5)
- RAB33B (RAB33B, member RAS oncogene family): Smith-McCort dysplasia 2 (OMIM:615222)
- RMRP (RNA component of mitochondrial RNA processing endoribonuclease): anauxetic dysplasia 1 (OMIM:607095, 2/2)
- TNFRSF11B (TNF receptor superfamily member 11b): juvenile Paget disease (OMIM:239000)
- TRAPPC2 (trafficking protein particle complex subunit 2): Spondyloepiphyseal dysplasia tarda (ORPHA:93284, very frequent); spondyloepiphyseal dysplasia tarda, X-linked (OMIM:313400, 2/2)
- TRIP11 (thyroid hormone receptor interactor 11): achondrogenesis type IA (OMIM:200600)
- TRPV4 (transient receptor potential cation channel subfamily V member 4): autosomal dominant brachyolmia (OMIM:113500)
- VPS33A (VPS33A core subunit of CORVET and HOPS complexes): Mucopolysaccharidosis-like syndrome with congenital heart defects and hematopoietic disorders (ORPHA:505248, occasional)
- WNT7A (Wnt family member 7A): phocomelia, Schinzel type (OMIM:276820, 2/3)

Phenotype: Barrel-shaped chest
A rounded, bulging chest that resembles the shape of a barrel. That is, there is an increased anteroposterior diameter and usually some degree of kyphosis.
Identifier: HP:0001552
Synonyms: Barrel chest
Parent terms: is a Enlarged thorax
